microRNA set: NONHSAG000643
Species: Homo sapiens
Database: miEAA, NPInter mature

microRNAs (6):
- hsa-miR-338-3p
- hsa-miR-34a-3p
- hsa-miR-34c-5p
- hsa-miR-375-3p
- hsa-miR-449a
- hsa-miR-449b-3p
